Transcription factor: ZNF221 (zinc finger protein 221)
Species: Homo sapiens
Database: ChEA3 tissue library, osteoblast
Content: genes co-expressed with the factor in samples of this tissue

Co-expressed genes (300):
BIRC6, ZBED6, HERC1, KDM5A, DMXL1, NBAS, BRWD1, UBR2, BLTP1, VPS13D, FRS2, SETX, DENND4C, ARFGEF2, ZNF407, HECTD1, MGA, WDR7, ATAD2B, ZNF805, USP34, ZSCAN20, SHPRH, VPS13C, DNAJC13,
RICTOR, SLC30A7, DSE, ZYG11B, DENND1B, SKIC3, ANKRD36C, KIAA0825, VCPIP1, ATG2B, HIPK3, ANKRD36, CEP350, HMBOX1, ACOX1, RGPD8, ZNF417, VPS50, AC092881.1, RANBP2, SLC39A9, FAM151B, MIB1, SNX13, RP11-484L7.2,
ATM, ZNF573, USP9X, AC000367.1, INO80D, STXBP5, TECRL, ACAP2, ZNF652, ANKRD44, UBR5, TMX2P1, MED13, SLC16A7, SYDE2, ZNF772, SLC4A7, HSPD1P11, VPS13B, RLIM, ATL3, HAPSTR1, ZNF776, GDAP2, ZNF808,
KMT2C, ZNF484, SMG1P3, TRPM7, KLHL11, TCP11L2, GCSAML, DMXL2, ADGB, ERCC6L2, WASHC4, ASCC3, ZXDA, MID2, ARFGEF1, ZBTB41, PIKFYVE, ARHGAP12, TBL1XR1, BBS9, ZSCAN31, UTRN, SPG11, LNPEP, RP11-274B21.1,
RNF169, TTC34, SMG1P1, TRAPPC8, CPLANE1, TRIM13, FAM185A, TULP4, RO60, RP11-124L9.1, DNM1P47, LRIG2, RP11-428G5.7, OSBPL8, ZNF555, HLA-DPB2, ZNF780B, TIGD1, ANKIB1, TRIM17, RNF180, GAN, PIK3C2A, RALGAPA1P1, TRIP12,
RC3H1, POFUT3, USP24, CHD9, ZNF81, PTEN, LRBA, ZBTB20, CACUL1, ANGPTL3, ZSCAN23, N4BP2, CSPG4P11, DUTP7, FRRS1, ZNF490, ZNF836, RPS4XP5, RP11-208G20.3, RP11-453N18.1, FAT1, OR7E13P, AKAP9, GGNBP1, PCDHGB9P,
TOGARAM1, AC004076.9, POMK, RP11-176H8.1, WDFY3, TET2, DDX18P1, AP000769.1, OR7E2P, HEATR5B, AC013264.1, MARK2P8, SMG1P4, FBXL4, VNN3P, UHRF2P1, CSNK1A1, SHOC1, MICU3, NNT, APOBEC4, SNRPGP18, DST, ILF2P1, KCNJ13,
DYNC2H1, RP11-532F6.2, SPATA31G1, RP11-454F8.2, EXOC4, ZNF570, MYO9A, CCDC7, TMEM135, ZFP30, GPR22, PARGP1, KLHL24, TXNP6, RBMS3, ZNF460, TAS2R30, RP11-792A8.3, UVRAG, USP32, CHCHD4P5, TMEM14EP, RP11-3K24.3, PAPOLG, HSBP1P1,
CTD-2008O4.1, MYCBP2, RP11-277I20.2, ZNF148, RP11-21M7.2, H4C4, RP4-777G9.1, B3GAT1, PRDM5, HLA-Z, SENP5, ELOBP4, RP11-410C4.2, APPBP2, RPS16P5, NFU1P2, DSEL, AC004945.1, RAB37, TRAPPC2P2, DAOA, CATSPERT, DOCK1, UBE4A, RP11-393I2.2,
CLEC4E, SNX2P2, MAPK9, MACF1, COP1, DENND4A, RP11-272L13.4, RPS3AP42, AP000857.2, ZNF845, DYRK1A, SLC25A47P1, TAS2R9, ZC3H11A, ZZZ3, OR3D1P, TPRXL, RPS26P5, ZNF708, SLCO4C1, RB1CC1, AC083875.2, HECA, RSU1P3, RP11-5N19.3,
PCDH18, BLID, HNRNPA1P68, CLASP2, CCDC171, BACH1, OMG, RP11-317B17.4, AC005086.3, ZNF587B, RTL1, MTRNR2L10, ZNF442, STX17, KANSL1L, STXBP4, LNX2, FNIP1, RPL36AP48, RP11-81B10.2, H2AC21, KRT8P44, STON2, RP11-272L13.2, PSMD10P1,
RPL18P10, RP1-37M3.8, PHB1P2, XRN1, RP11-462D18.2, RIMKLBP2, AL358113.1, RP11-201O14.1, TNPO1P1, RP11-430H12.2, ZNF717, AC093084.1, HACE1, RP11-98J23.2, H2AC4, CFL1P3, RP11-211A18.1, RP11-307N16.6, AC016549.1, FTH1P24, INVS, RIMBP3C, AC096949.1, ZNF236, FAM204CP
